microRNA set: LPCAT4
Species: Homo sapiens
Database: miEAA, NPInter precursor

microRNAs (1):
- hsa-mir-24-1
